Organism: Gallus gallus
Source: Gene Ontology annotations
Aspect: biological process
Evidence codes: IBA biological aspect of ancestor; IEA electronic annotation

Genes annotated directly (1):
- ARHGAP21 (Rho GTPase activating protein 21): involved in, IBA; IEA

Genes annotated directly: involved in, IEA (5):
RIPOR1, SLC9A3R1, PDCD10, STK25, YWHAZ

GO term: establishment of Golgi localization
The directed movement of the Golgi to a specific location.
Identifier: GO:0051683
Synonyms: establishment of Golgi apparatus localization; establishment of Golgi body localization; establishment of Golgi localisation
Parent terms: is a Golgi localization; is a establishment of localization in cell; is a establishment of organelle localization
